microtubule anchoring at centrosome (GO:0034454)
Homo sapiens, miEAA, GO Annotations indirect mature

microRNAs (373):
hsa-miR-326, hsa-miR-3198, hsa-miR-522-5p, hsa-miR-6814-5p, hsa-miR-4722-3p, hsa-miR-197-3p, hsa-miR-25-3p, hsa-miR-1296-3p, hsa-miR-1273h-5p, hsa-miR-518e-5p, hsa-miR-4537, hsa-miR-9-5p, hsa-miR-4782-3p, hsa-miR-4796-3p, hsa-miR-5787, hsa-miR-505-3p, hsa-miR-6513-3p, hsa-miR-4327, hsa-miR-17-3p, hsa-miR-4478, hsa-miR-302b-3p, hsa-miR-181a-3p, hsa-miR-548am-5p, hsa-miR-6504-3p, hsa-miR-941,
hsa-miR-1234-3p, hsa-miR-4726-3p, hsa-miR-30d-3p, hsa-miR-6790-3p, hsa-miR-520h, hsa-miR-1915-3p, hsa-miR-5589-5p, hsa-miR-330-5p, hsa-miR-650, hsa-miR-4496, hsa-miR-548an, hsa-miR-17-5p, hsa-miR-520c-3p, hsa-miR-6511a-5p, hsa-miR-1260b, hsa-miR-1238-5p, hsa-miR-6768-3p, hsa-miR-520d-5p, hsa-miR-1294, hsa-miR-6893-5p, hsa-miR-1587, hsa-miR-3929, hsa-miR-3620-5p, hsa-miR-212-3p, hsa-miR-4646-5p,
hsa-miR-30e-3p, hsa-miR-20a-5p, hsa-miR-181d-5p, hsa-miR-552-3p, hsa-miR-4508, hsa-miR-6727-3p, hsa-miR-3664-3p, hsa-miR-520e-3p, hsa-miR-30b-3p, hsa-miR-4517, hsa-miR-508-3p, hsa-miR-6746-5p, hsa-miR-548ah-5p, hsa-miR-188-5p, hsa-miR-2467-3p, hsa-miR-106a-5p, hsa-miR-578, hsa-miR-6787-3p, hsa-miR-589-5p, hsa-miR-8077, hsa-miR-3915, hsa-miR-524-5p, hsa-miR-4638-5p, hsa-miR-3612, hsa-miR-6506-5p,
hsa-miR-6780b-3p, hsa-miR-1292-3p, hsa-miR-372-5p, hsa-miR-548c-5p, hsa-miR-302d-3p, hsa-miR-377-5p, hsa-miR-328-5p, hsa-miR-33a-5p, hsa-miR-371a-5p, hsa-let-7e-3p, hsa-miR-548a-5p, hsa-miR-518f-5p, hsa-miR-6821-5p, hsa-miR-4284, hsa-miR-6089, hsa-miR-6747-3p, hsa-miR-548d-5p, hsa-miR-20b-5p, hsa-miR-4768-3p, hsa-miR-302a-3p, hsa-miR-4279, hsa-miR-1237-5p, hsa-miR-302c-3p, hsa-miR-4314, hsa-miR-5590-3p,
hsa-miR-6765-5p, hsa-miR-520b-3p, hsa-miR-512-3p, hsa-miR-134-3p, hsa-miR-518a-5p, hsa-miR-6785-5p, hsa-miR-4639-3p, hsa-miR-940, hsa-miR-143-3p, hsa-miR-548j-5p, hsa-miR-548ad-5p, hsa-miR-130b-3p, hsa-miR-548ae-5p, hsa-miR-6514-5p, hsa-miR-548aq-5p, hsa-miR-548w, hsa-miR-302f, hsa-miR-99a-3p, hsa-miR-6780a-5p, hsa-miR-548av-5p, hsa-miR-4309, hsa-miR-371b-5p, hsa-miR-663b, hsa-miR-455-3p, hsa-miR-548ab,
hsa-miR-548ap-5p, hsa-miR-383-3p, hsa-miR-548k, hsa-miR-4777-5p, hsa-miR-3689c, hsa-miR-6829-5p, hsa-miR-186-3p, hsa-miR-6764-5p, hsa-miR-520a-3p, hsa-miR-4505, hsa-miR-6866-3p, hsa-miR-4445-5p, hsa-miR-4662a-5p, hsa-miR-4731-5p, hsa-miR-8082, hsa-miR-138-2-3p, hsa-miR-142-5p, hsa-miR-4294, hsa-miR-892c-3p, hsa-miR-4488, hsa-miR-2052, hsa-miR-6499-3p, hsa-miR-335-5p, hsa-miR-6779-5p, hsa-miR-4656,
hsa-miR-562, hsa-miR-4755-3p, hsa-miR-1307-3p, hsa-miR-520d-3p, hsa-miR-5692a, hsa-miR-1304-5p, hsa-miR-640, hsa-miR-8054, hsa-miR-6804-5p, hsa-miR-1289, hsa-miR-520g-3p, hsa-miR-4658, hsa-miR-148b-3p, hsa-miR-3613-3p, hsa-miR-19a-3p, hsa-miR-132-3p, hsa-miR-548au-5p, hsa-miR-378g, hsa-miR-181c-5p, hsa-miR-5697, hsa-miR-4304, hsa-miR-4282, hsa-miR-2115-5p, hsa-miR-4465, hsa-miR-4770,
hsa-miR-559, hsa-miR-32-3p, hsa-miR-6516-5p, hsa-miR-548ak, hsa-miR-4719, hsa-miR-16-5p, hsa-miR-548h-5p, hsa-miR-519a-3p, hsa-miR-548y, hsa-miR-7108-5p, hsa-miR-204-3p, hsa-miR-548as-5p, hsa-miR-7703, hsa-miR-7107-5p, hsa-miR-4498, hsa-miR-556-5p, hsa-miR-372-3p, hsa-miR-519c-5p, hsa-miR-4745-5p, hsa-miR-1281, hsa-miR-26b-5p, hsa-miR-545-5p, hsa-miR-1976, hsa-miR-548bb-5p, hsa-miR-5586-5p,
hsa-miR-520c-5p, hsa-miR-665, hsa-miR-1827, hsa-miR-4447, hsa-miR-5001-5p, hsa-miR-24-3p, hsa-miR-4676-3p, hsa-miR-8066, hsa-miR-1260a, hsa-miR-616-5p, hsa-miR-6790-5p, hsa-miR-381-5p, hsa-miR-5089-5p, hsa-miR-514a-5p, hsa-miR-933, hsa-miR-4712-5p, hsa-miR-4534, hsa-miR-19b-3p, hsa-miR-145-5p, hsa-miR-6795-5p, hsa-miR-27b-5p, hsa-miR-4472, hsa-miR-3689b-3p, hsa-miR-125a-5p, hsa-miR-4429,
hsa-miR-548i, hsa-miR-3659, hsa-miR-4758-5p, hsa-miR-7109-5p, hsa-miR-762, hsa-miR-6778-3p, hsa-miR-3928-3p, hsa-miR-6794-3p, hsa-miR-342-3p, hsa-miR-495-3p, hsa-miR-619-5p, hsa-miR-6866-5p, hsa-miR-222-5p, hsa-miR-541-3p, hsa-miR-376c-3p, hsa-miR-4780, hsa-miR-106b-5p, hsa-miR-4728-5p, hsa-miR-485-5p, hsa-miR-93-5p, hsa-miR-6840-3p, hsa-miR-3192-5p, hsa-miR-527, hsa-miR-4252, hsa-miR-4708-5p,
hsa-miR-4492, hsa-miR-3136-3p, hsa-let-7d-3p, hsa-miR-3609, hsa-miR-219a-5p, hsa-miR-6808-5p, hsa-miR-4257, hsa-miR-770-5p, hsa-miR-155-5p, hsa-miR-888-5p, hsa-miR-103a-3p, hsa-miR-3689a-3p, hsa-miR-205-3p, hsa-miR-6088, hsa-miR-510-3p, hsa-miR-378a-5p, hsa-miR-548l, hsa-miR-519d-3p, hsa-miR-377-3p, hsa-miR-25-5p, hsa-miR-574-5p, hsa-miR-523-5p, hsa-miR-149-3p, hsa-miR-452-5p, hsa-miR-4722-5p,
hsa-miR-5585-5p, hsa-miR-7106-5p, hsa-miR-8055, hsa-miR-4793-3p, hsa-miR-519c-3p, hsa-miR-3934-5p, hsa-miR-1304-3p, hsa-miR-18a-3p, hsa-miR-6796-3p, hsa-miR-519b-3p, hsa-miR-1247-3p, hsa-miR-6806-5p, hsa-miR-3178, hsa-miR-382-5p, hsa-miR-432-5p, hsa-miR-508-5p, hsa-miR-30a-3p, hsa-miR-4433a-3p, hsa-miR-5687, hsa-miR-4649-3p, hsa-miR-548o-5p, hsa-miR-150-5p, hsa-miR-6883-5p, hsa-miR-192-5p, hsa-miR-181b-5p,
hsa-miR-296-3p, hsa-miR-1910-3p, hsa-miR-6887-5p, hsa-miR-548ay-5p, hsa-miR-373-5p, hsa-miR-215-5p, hsa-miR-519b-5p, hsa-miR-7160-5p, hsa-miR-6771-5p, hsa-miR-411-5p, hsa-miR-518d-5p, hsa-miR-548ar-5p, hsa-miR-339-5p, hsa-miR-21-5p, hsa-miR-375-3p, hsa-miR-99b-3p, hsa-miR-1245a, hsa-miR-4448, hsa-miR-8079, hsa-miR-4481, hsa-miR-6884-5p, hsa-miR-526b-3p, hsa-miR-6844, hsa-miR-127-5p, hsa-miR-6885-5p,
hsa-miR-4305, hsa-miR-4675, hsa-miR-3683, hsa-miR-129-5p, hsa-miR-188-3p, hsa-miR-512-5p, hsa-miR-548b-5p, hsa-miR-5688, hsa-miR-373-3p, hsa-miR-26a-5p, hsa-miR-1273c, hsa-miR-219b-3p, hsa-miR-519a-5p, hsa-miR-6766-3p, hsa-miR-526a-5p, hsa-miR-3664-5p, hsa-miR-3937, hsa-miR-4695-5p, hsa-miR-1224-3p, hsa-miR-302e, hsa-miR-7155-3p, hsa-miR-7977, hsa-miR-4485-5p, hsa-miR-3156-3p, hsa-miR-181a-5p,
hsa-miR-2681-5p, hsa-miR-1228-3p, hsa-miR-4316, hsa-miR-4741, hsa-miR-4710, hsa-miR-4486, hsa-miR-3529-3p, hsa-miR-6821-3p, hsa-miR-1297, hsa-miR-361-5p, hsa-miR-4697-5p, hsa-miR-623, hsa-miR-615-3p, hsa-miR-4484, hsa-miR-510-5p, hsa-miR-5008-5p, hsa-miR-7114-5p, hsa-miR-8062, hsa-miR-6799-5p, hsa-miR-124-3p, hsa-miR-7151-3p, hsa-miR-6086, hsa-miR-1296-5p
